# pre-miRNA binding

Organism: Arabidopsis thaliana
Source: Gene Ontology annotations
Aspect: molecular function
Evidence codes: IDA direct assay

Binding to a precursor microRNA (pre-miRNA) transcript, a stem-loop-containing precursor of microRNA.

Genes annotated directly (1):
- TGH (SWAP (Suppressor-of-White-APricot)/surp domain-containing protein): enables, IDA PMID:22802657

Identifier: GO:0070883
Synonyms: pre-microRNA binding; precursor microRNA binding
Parent terms: is a RNA binding
